Transcription factor: SNAPC4 (small nuclear RNA activating complex polypeptide 4)
Species: Homo sapiens
Database: ChEA3 tissue library, hematopoietic
Content: genes co-expressed with the factor in samples of this tissue

Co-expressed genes (300):
CCDC17, OCRL, DDX41, RP11-646J21.7, GALNT12, CRIPAK, NAP1L4P1, YES1P1, GRIPAP1, CRACR2B, TEAD3, MTCO2P11, BX842568.4, ZNF417, MAPK11, CIB4, RNF44, KRT18P1, TMEM138, RP11-643A5.1, SERPINA6, AC062016.3, OR4K11P, RPS26P24, C1DP4,
GOLGA8K, RP1-20N2.7, WDR5B, SULT1C2P2, KLF17P2, TINAG, INVS, RPSAP65, RP11-510I21.1, OR10A3, ZDHHC8, MLKL, E2F6P3, MTND2P11, UPF1, HSPE1P9, GOLGA8T, PIDD1, RP11-530N7.2, NAF1, PGAM4P2, SIPA1, RP11-810K23.10, RCC1, GMPPB,
RP13-36G14.3, RP11-142I2.1, PEX19, PITPNA, LA16C-60G3.5, PLXNB1, FUS, NCAPGP2, B3GNTL1P2, IFT27, TANC1, SLC75A1, ACADVL, OR10G9, MTND4P34, RPS17P8, CCZ1, MBD3, HDLBP, RP4-744I24.4, LUZP1, RASSF2, AC243687.1, GDF2, ANAPC2,
TTC7A, KIAA2013, CDK18, HNRNPL, AMMECR1L, ZBTB7B, TMEM259, GRK2, MTA1, LZTS2, DPP7, PRR12, PSMD3, PRKCA, OAT, AGPAT2, GAPDHP45, NEURL4, FNDC3A, IER5, ZNF598, PRRC2A, ATXN2L, RP1-261G23.4, LRP8,
INTS1, DCAF15, U2AF2, PPP6R1, TELO2, NCKAP5L, MRPS36P1, ATAD3A, NYX, TBC1D10C, PRELID3BP5, SULF2, INPPL1, CLCN7, VCP, MGAT1, SYMPK, NDOR1, IKBKB, MAZ, RP11-807H22.5, KCNK4, SRRM2, ARHGDIA, OTUD5,
AKT1, SNRNP70, SBF1, SF3A2, CIC, ZNF281, JUP, CAPN15, KLF16, FBXL19, RPL18, CLASRP, SCAF1, NELFB, SCRIB, PFKL, PLB1, KHSRP, CSNK1G2, ZNF768, NCOR2, CHD3, NOP53, RALY, PTBP1,
RPL13AP5, DNM2, RP11-958N24.1, ERF, BSDC1, PPP1R9B, EWSR1, HDAC10, LRCH4, FBRSL1, INTS11, HNRNPUL1, ILF3, TRAF7, HGS, CICP14, REXO1, LOC102724594, LENG8, CTD-2116N17.1, KCNAB2, KMT2D, AP3D1, ARFGAP1, HNRNPUL2-BSCL2,
ARHGAP33, PPP1R12C, ZNF316, MZF1, PIEZO1, MTA2, PKD1P1, SF1, PKN1, RPS4Y2, DYNLL2, SDF4, PCNX3, KDM5C, DOT1L, CEP131, YKT6, DGKZ, IMPDH1, PBX2, USF2, RECQL4, EIF5AP2, STRN4, SART1,
RP11-1212A22.1, TNRC18, ARHGAP4, KB-1562D12.2, TSC22D4, CHST4, SUN2, DAZAP1, MYH9, DDX54, ZBTB12, REPIN1, PPAN-P2RY11, NOP9, FBRS, BUD31P1, MAPK8IP3, SAFB, ZMIZ2, FBXL3, CTC-281F24.5, UBTF, NUMA1, UBALD1, RAB11AP1,
ACTN4, GLYR1, YBX2P1, ARHGEF2, BAG6, ARHGEF1, TRIM28, RP11-1134I14.4, USP17L23, ESRRA, GRAMD4, TLE5, PPIAP1, PNPLA2, APH1A, GANAB, LMNB2, ZNF865, ABHD17A, EDC4, SENP3, ARHGAP45, MRPL55, EEF2, CNOT3,
MAFK, TUBA8, RASGRP2, POLR2A, POM121, DNAAF2, MTND1P7, EIF4H, ZNF541, ZNF777, LMF2, DNMT1, PARP10, ACIN1, MARK2, VARS1, BTBD2, GIT1, COTL1P1, SMARCA4, GNB1, CSK, RAVER1, FZR1, LRRC3B,
ATP6AP1, INO80E, AKIRIN2, EIF4G1, NACC1, COQ4, CHPF2, NUP210, H3P36, GMIP, ASB17, TP53I13, ABHD16B, RAB35, TBC1D9B, RIPOR1, SRRT, RPS3AP12, CHERP, HCFC1, MGAT4B, PPP1R14B, RCC2, CPSF1, TBL3
